Organism: Homo sapiens
Source: ChEA3 tissue library, liver
Content: genes co-expressed with the factor in samples of this tissue

Co-expressed genes (300):
RPLP1 MZT2A ARL2 TMEM115 PGLS RTL8A ABHD12 TBCB TRABD SAC3D1 ARF5 ZNF581 HGS RPL36 MVB12A SMG9 PAFAH1B3 NICOL1 STX10 RPL18 C19orf25 NAA10 METTL26 CLTA G6PC3
EIF3G SCAMP4 TIMM13 RPS16 MZT2B RPS15 RPL29 NT5C YDJC YIPF3 GRN MLST8 RTL8C CSNK2B OTUB1 SLC75A1 ATP6AP1 ATP5MC2 ZDHHC24 PIN1 PRAF2 CCDC124 LSM7 IDH3G CCDC85B
ZNF428 MANBAL NAA80 RPS5 TRMT112 STRN4 PHPT1 PTGES2 MED15 HSPBP1 RAB24 REEP4 PCBP4 RBM42 ERGIC3 C19orf53 GTPBP3 PPDPF MAF1 RPS19 RAB11B NME3 WDR18 FBXW9 ZNF574
PIGT ATP6V0C SGTA TIMM17B ERCC1 SNRPA URM1 MRPL43 PLPPR2 BRAT1 PPP5C TAF10 ATP6V1F ADAT3 POLR2H PAK4 RUVBL2 DYRK1B UBL7 ZNF524 AP2S1 GADD45GIP1 TBL3 RRAS MBOAT7
RNH1 PPP2R1A SMARCB1 DDAH2 RPS28 HCFC1R1 RPUSD1 TMEM147 SHARPIN OXLD1 MIF BLOC1S3 CLPP NRM PYCARD CDC37 RPLP2 CHMP1A CTD-2192J16.22 DHPS SHKBP1 GPR108 TMEM160 XRCC1 ELOF1
FAU SF3A2 NDUFA11 TSEN34 FIBP SAMD10 MEA1 SSBP4 DTX2 MCRS1 PDAP1 SRP14 RABEP2 HDAC11 CAPNS1 PPP2R5D RPUSD3 TWF2 MED16 DDA1 ACBD6 GNB1L NUP62 TUBGCP2 ZFPL1
EGLN2 GIPC1 SLC25A6 AJM1 ENTREP3 PCIF1 RAB4B PCED1A TUSC2 SLC39A3 P3H4 UCKL1 MPV17 B3GAT3 RIN1 C19orf47 EIF3K HSF1 SLC35B2 SSNA1 GUK1 CORO1B MIB2 SNRPC RALY
ZDHHC12 TMEM9 RPL28 ASB16 LSM4 MTFP1 NELFE MRPS34 VPS72 CHCHD2 PRXL2B NCLN ZNF579 BTBD2 NSUN5 SPATC1L LYPLA2 UBA52 CLTB TNIP2 PDLIM7 SCAND1 NOSIP SLC61A1 HMG20B
PNKP RASSF7 VPS28 HM13 AP4M1 C11orf68 TSR3 SLC39A13 TMEM8B ADISSP HYAL2 LAMTOR4 IDUA AKT1S1 TAFAZZIN PAQR4 FLOT1 BANF1 TRAPPC5 RPS26 ACOT8 TMEM256-PLSCR3 EHMT2 PFKL SSH3
CTB-50L17.10 MCRIP1 P4HTM MRPL10 PLOD3 ARF1 MARCKSL1 POLR2L DMAC2 SF3B4 TMSB10 CHMP2A CHLSN BCAP31 ARPC4 COPE ARPC1A ALDH16A1 H2AJ SLC12A9 SMIM29 ELOB CUTA NHP2 SNRPB
SNRPD2 PSMG3 PUSL1 ARFRP1 MIER2 GRWD1 COPS7B SLC52A2 MED25 TUBG2 PDCD6 NDUFS8 IDH3B RNASEK RAB36 FAAP20 SLC35A4 AIP RABAC1 TMEM101 SARS2 CAPG ACD YJU2B AAAS
WDR54 SNX15 ZNF668 GEMIN7 USP21 DDX39A RFXANK RNF220 OSBPL7 PPP4C TUBB4B CCDC97 TECR P2RY11 TSPO ATRAID KMT5C EIF3FP3 HSPB1 HSD11B1L GNB2 RPL41 FBXL8 B4GALT7 C1orf35

Transcription factor: ZNF580 (zinc finger protein 580)
